Tetramorium africanum: curated Gene Ontology annotations
Source: UniProt-GOA
Evidence codes: EXP inferred from experiment; ISS sequence or structural similarity

extracellular region (cellular component, GO:0005576)
- P0DX61 (Delta-myrmicitoxin-Ta3a): located in, EXP PMID:37221205
- P0DX60 (Myrmicitoxin-Ta2a): located in, EXP PMID:37221205
- P0DY55 (U11-myrmicitoxin-Ta1a): located in, ISS
